Organism: Homo sapiens
Source: miEAA, miRPathDB KEGG mature

microRNAs (10):
hsa-let-7f-2-3p, hsa-miR-125a-5p, hsa-miR-1286, hsa-miR-3134, hsa-miR-3189-5p, hsa-miR-4758-3p, hsa-miR-615-3p, hsa-miR-6733-3p, hsa-miR-6772-3p, hsa-miR-99b-5p

microRNA set: Glycolysis / Gluconeogenesis
